# amyloid precursor protein metabolic process

Organism: Homo sapiens
Source: Harmonizome dataset GO Biological Process Annotations 2025
Set type: biological process
Association: gene-biological process associations from curated gene annotations
Measurement: association by literature curation

The chemical reactions and pathways involving amyloid precursor protein (APP), the precursor of beta-amyloid, a glycoprotein associated with Alzheimer's disease. (Gene Ontology, GO_0042982)

Genes (19):
ABCG1 ACHE ADAM10 ADAM17 ADAM19 ADAM9 APH1A APH1B APOE BACE1 CLN3 KLK6 LDLRAP1 NCSTN NSG1 PSEN1 PSEN2 PSENEN TMCC2

Link: http://amigo.geneontology.org/amigo/term/GO:0042982
